UDP-N-acetylglucosamine-dolichyl-phosphate N-acetylglucosaminephosphotransferase activity
Xenopus tropicalis, Gene Ontology annotations

Catalysis of the reaction: UDP-N-acetyl-D-glucosamine + dolichyl phosphate = UMP + N-acetyl-D-glucosaminyl-diphosphodolichol.

Identifier: GO:0003975
Synonyms: UDP-N-acetylglucosamine-dolichyl-phosphate N-acetylglucosamine-1-phosphate transferase activity
Parent terms: is a phosphotransferase activity, for other substituted phosphate groups
Aspect: molecular function
Evidence codes: IBA biological aspect of ancestor; IEA electronic annotation

Genes annotated directly (1):
- dpagt1 (dolichyl-phosphate (UDP-N-acetylglucosamine) N-acetylglucosaminephosphotransferase 1 (GlcNAc-1-P transferase)): enables, IEA; IBA
